GO term: regulation of mitotic recombination
Species: Sus scrofa
Database: Gene Ontology annotations
Description: Any process that modulates the frequency, rate or extent of DNA recombination during mitosis.
Identifier: GO:0000019
Parent terms: is a regulation of DNA recombination
Regulates: regulates mitotic recombination
Child terms with annotated genes: regulation of telomere maintenance via recombination (1); negative regulation of mitotic recombination (2)
Aspect: biological process
Evidence codes: IEA electronic annotation

Genes annotated directly (1):
- RAD50 (RAD50 double strand break repair protein): involved in, IEA

Further genes annotated to more specific terms (2):
- ANKLE1 (ankyrin repeat and LEM domain containing 1)
- TERF2 (telomeric repeat binding factor 2)
